Organism: Homo sapiens
Source: Probes & Drugs

Targets (13):
- HTR2A (5-hydroxytryptamine receptor 2A): biochemical pActivity 5.19
- AVPR1A (arginine vasopressin receptor 1A): biochemical pActivity 8.52
- HRH3 (histamine receptor H3): biochemical pActivity 6.03
- TACR2 (tachykinin receptor 2): biochemical pActivity 8.38
- CCR1 (C-C motif chemokine receptor 1): biochemical pActivity 10.22
- ADRB1 (adrenoceptor beta 1): biochemical pActivity 5.33
- HRH4 (histamine receptor H4): biochemical pActivity 7.42; cellular pActivity 8.24
- HRH1 (histamine receptor H1): biochemical pActivity 5.67
- HTR3A (5-hydroxytryptamine receptor 3A): biochemical pActivity 6.45
- ADRA1D (adrenoceptor alpha 1D): biochemical pActivity 5.09
- HTR2B (5-hydroxytryptamine receptor 2B): biochemical pActivity 6.55
- SIGMAR1 (sigma receptor chaperone 1): biochemical pActivity 6.33
- HTR2C (5-hydroxytryptamine receptor 2C): biochemical pActivity 4.93

Compound: A 987306
